Organism: Homo sapiens
Source: Harmonizome dataset COMPARTMENTS Text-mining Protein Localization Evidence Scores
Set type: cellular component
Association: protein-cellular component associations from automated text-mining of biomedical literature
Measurement: association by text-mining

Genes (29):
RFC2, RFC5, RFC3, RFC1, RFC4, ATAD5, PCNA, DSCC1, CHTF8, WDR48, CYP3A7, DDX11L8, DDX11, NIPBL, USP1, DTL, VIPR1, HUS1, RAD17, RAD9A, MUS81, LIG1, FEN1, LIG3, CDT1,
GTF2B, SMC3, RAD21, LIG4

Set: dna replication factor c complex
A complex of five polypeptides in eukaryotes, and two in prokaryotes, that loads the DNA polymerase processivity factor proliferating cell nuclear antigen (PCNA) onto DNA, thereby permitting processive DNA synthesis catalyzed by DNA polymerase. (Gene Ontology, GO_0005663)
